GO term: regulation of heart rate
Species: Gallus gallus
Database: Gene Ontology annotations
Description: Any process that modulates the frequency or rate of heart contraction.
Identifier: GO:0002027
Synonyms: cardiac chronotropy; regulation of heart contraction rate; regulation of rate of heart contraction
Parent terms: is a regulation of heart contraction; is a regulation of biological quality
Child terms with annotated genes: negative regulation of heart rate (3); positive regulation of heart rate (7); regulation of heart rate by cardiac conduction (26)
Aspect: biological process
Evidence codes: IEA electronic annotation

Genes annotated directly: involved in, IEA (17):
- ANK2 (ankyrin 2)
- CALM1 (calmodulin 1)
- CASQ2 (calsequestrin 2)
- CAV3 (caveolin 3)
- DMD (dystrophin)
- EDNRB (endothelin receptor type B)
- GPD1L (glycerol-3-phosphate dehydrogenase 1 like)
- HCN4 (hyperpolarization activated cyclic nucleotide gated potassium channel 4)
- KCNQ1 (potassium voltage-gated channel subfamily Q member 1)
- LOC395944 (voltage-gated sodium channel SNS)
- MYH7 (myosin, heavy chain 7, cardiac muscle, beta)
- RYR2 (ryanodine receptor 2)
- SCN5A (sodium voltage-gated channel alpha subunit 5)
- SLC1A1 (solute carrier family 1 member 1)
- SNTA1 (syntrophin alpha 1)
- TMEM161B (transmembrane protein 161B)
- TNNI3K (TNNI3 interacting kinase)

Further genes annotated to more specific terms (31):
- CTNNA3 (catenin alpha 3)
- A0A8V0ZHG0
- AKAP9 (A-kinase anchoring protein 9)
- EDN3 (endothelin 3)
- KCNH2 (potassium voltage-gated channel subfamily H member 2)
- PKP2 (plakophilin 2)
- CACNA1C (calcium voltage-gated channel subunit alpha1 C)
- SRC (SRC proto-oncogene, non-receptor tyrosine kinase)
- CACNB2 (calcium voltage-gated channel auxiliary subunit beta 2)
- KCNE2 (potassium voltage-gated channel subfamily E regulatory subunit 2)
- CAV1 (caveolin 1)
- JUP (junction plakoglobin)
- CACNA1D (calcium voltage-gated channel subunit alpha1 D)
- KCNE1 (potassium voltage-gated channel subfamily E regulatory subunit 1)
- AGTR2 (angiotensin II receptor type 2)
- SCN4B (sodium voltage-gated channel beta subunit 4)
- DSG2 (desmoglein 2)
- ADRB1 (adrenoceptor beta 1)
- GCH1 (GTP cyclohydrolase 1)
- KCNJ5 (Potassium inwardly rectifying channel subfamily J member 5)
- KCNH6 (potassium voltage-gated channel subfamily H member 6)
- KCNE4 (potassium voltage-gated channel subfamily E regulatory subunit 4)
- RNLS (renalase, FAD-dependent amine oxidase)
- DSP (desmoplakin)
- EDN2 (endothelin 2)
- A0A8V1A1B4
- KCNE3 (potassium voltage-gated channel subfamily E regulatory subunit 3)
- KCNJ2 (Potassium inwardly rectifying channel subfamily J member 2)
- KCNE5 (potassium voltage-gated channel subfamily E regulatory subunit 5)
- CACNA2D1 (calcium voltage-gated channel auxiliary subunit alpha2delta 1)
- PLN (phospholamban)
